Gene set: Kaolin pneumoconiosis
Species: Homo sapiens
Database: Enrichr library Rare Diseases AutoRIF ARCHS4 Predictions
Set type: genes associated with a disease
Resource: https://amp.pharm.mssm.edu/geneshot/

Genes (200):
RP11-350G24.2, KRT13, RP11-345J4.5, SLC39A4, ADGRD2, TMPRSS11E, SPNS2, UPK3BL1, PRXL2C, BCL2L15, SMIM31, MTND2P40, RHCG, UPK1B, ABCB9, CTC-281F24.3, PHYHD1, RP11-697E2.12, RP11-307A17.2, XYLT2, SMIM22, ACTR3C, ALG14, KRT4, FAM221B,
GMCL2, HMOX2, RP11-570L14.1, RP11-153M7.3, RP11-583F2.1, MUC7, CABP4, RP5-1000K24.2, DISP2, OR2B2, LRRC57, ANKRD30B, MUC21, SEC14L4, AKIP1, CRYBB2P1, SULT2B1, HNF1B, KRT24, BNIPL, A2ML1, TSPAN10, MAB21L4, MDS2, GBP6,
H2BC15, TTC22, FUT2, SPRR1A, H4C16, TAF1D, GCG, TMEM107, GTF2IRD2, AP4S1, SCEL, CRNN, FAM197Y7, SLC9A4, TATDN2P1, BTNL2, PRSS27, TRDJ3, SPRR1B, CYP2AC1P, SPACA6, OR2B6, GSTT2, EVPL, AMD1P2,
PPL, DAND5, SLC6A4, OPRPN, ACOT11, PHF2P2, KLK12, ART4, SERAC1, ZNF774, OPA3, H4C1, SLC41A3, OR4C2P, PRCD, TCF23, TRIM75, TINCR, MSLN, CYSTM1, NUGGC, SPRR3, H2AZP4, NDUFS7, CHGB,
PPIE, TMPRSS11B, CLN3, ADRB1, TAAR5, SLC22A2, OGDHL, SLC5A5, STAP2, MORN3, SPINK5, RP11-212D19.5, SACK1F, MALL, LYPD2, RDH13, ARGFXP1, RPTN, FTLP10, PRR19, ARHGDIG, ANXA8L1, TMEM213, RP11-180I4.1, H2BC10,
ZNF688, SHF, EIF3LP3, AC064836.3, CAPN14, AP006285.1, RPS18P13, AP006285.2, MTHFD2P1, PTCH2, C3orf85, KB-1980E6.2, STATH, FAM197Y9, ZNF556, IL36RN, PPIAL4G, TEDDM1, TMEM236, OR7D2, SIAE, TGM1, TM4SF4, KRT16P6, KLK10,
ZFR2, KLK13, TSLIG3C, RP11-533K11.1, KLF15, TMEM134, C5AR2, SPRR2D, ANKS4B, RP11-484L7.2, GEMIN6, RNY4P13, USHBP1, SPATA31D3, CYSRT1, RP11-20L24.1, AICDA, GSTO2, KRT78, CNFN, GABPB2, TLCD2, MUC16, SPRR2A, CYP3A43,
TGM3, MTO1, B3GNT3, NCCRP1, RAB25, MUC22, ATP5PD, ABC7-42418200C9.1, RP3-419C19.3, RP11-286N22.8, SPINK7, RHOD, TTI2, CCDC170, C6orf132, PGBD4, C2orf81, RPL9P5, TMPRSS11D, AFMID, BLTP3A, WIPF2, TMEM120B, SSR4, RASSF10
